response to alkaline pH
Macaca mulatta, Gene Ontology annotations

Any process that results in a change in state or activity of a cell or an organism (in terms of movement, secretion, enzyme production, gene expression, etc.) as a result of a pH stimulus with pH > 7. pH is a measure of the acidity or basicity of an aqueous solution.

Identifier: GO:0010446
Synonyms: response to basic pH
Parent terms: is a response to pH
Child terms with annotated genes: cellular response to alkaline pH (1)
Aspect: biological process
Evidence codes: IEA electronic annotation

Genes annotated directly (1):
- ACER1 (alkaline ceramidase 1): involved in, IEA

Further genes annotated to more specific terms (1):
- INSRR (insulin receptor related receptor)
